Gene list: Spondylothoracic dysostosis
Species: Homo sapiens
Database: Enrichr library Rare Diseases AutoRIF ARCHS4 Predictions
Set type: genes associated with a disease
Resource: https://amp.pharm.mssm.edu/geneshot/

Genes (200):
DDX17, CPD, TRIO, SMAD4, DDR1, DOCK1, PDGFRB, ITGA1, CALD1, PC, BPNT2, ARHGAP42, LGR4, ATP2B4, COL5A1, ZBED10P, NAV2, COL5A2, GNG12, GPR107, PTPN21, SDC1, DENND2B, COBLL1, TMTC1,
FZD4, EVC, MYORG, ITGB5, KIF13A, ATRN, PTPRK, SASH1, CDC42BPB, COL16A1, TJP1, DOCK6, CDH11, CHGA, SLC2A10, SEPTIN10, ADGRL2, PDGFRA, COL4A5, SH3PXD2B, ABCA1, NFAT5, IPMK, PTK7, CNOT12,
KIAA1671, DAB2IP, ANO6, EPAS1, UGGT1, ACSS3, INTS3, PTGFRN, PLXNB1, APP, ECE1, ITGAV, SH3D19, LAMA4, MCAM, MPDZ, KIRREL1, FNDC3B, CRIM1, YAP1, CGNL1, THSD4, HDLBP, LAMC1, UTRN,
CFB, LAMA5, PTPRG, ARHGEF17, LRIG3, MPZL1, SH3BP4, MRC2, LRP1, IRS1, CEMIP2, TSKU, DNAJC10, FKBP9, COL4A2, QKI, FLNB, PTPRF, BMP1, UST, GPAM, SPARC, PLOD2, NID2, PIK3C2A,
LRP5, SEPTIN11, ARHGEF12, H6PD, CHST3, AFF4, GCM2, FERMT2, RABGAP1, WWC2, DST, MYH9, DLC1, SIK2, SNTB2, EXTL3, PTPRS, LAMB1, AGRN, TENM3, SPTBN1, SOX13, ITGB1, NOTCH3, AFAP1,
PLA2R1, NDST1, FRAS1, SNX33, JCAD, RYK, FSTL1, NTN4, TMEM47, MYOF, LPP, FADS2, TEAD1, CLDN1, KTN1, NFE2L1, AFDN, TM9SF3, VPS13D, PXDN, ARHGAP29, ARHGAP35, PARD3B, PLXNB2, DSC2,
ADAM9, LRP10, MYO1B, CTNNB1, SEPTIN2, LAMB2, RRBP1, MACF1, EPHB4, LAPTM4A, GTF2I, ANKRD50, TAOK1, SLC12A4, DSP, TEAD2, TNRC18, CELSR1, FLNA, WDFY3, JAG1, ADAMTS7, PTPN14, ARHGEF40, IGF2R,
APBB2, DAG1, SERPINH1, NID1, IFFO2, LRIG1, COL18A1, SLC38A2, TRIOBP, AMOTL1, CTNNA1, TANC1, PTPN13, PARVA, TRIP12, AJUBA, COL6A6, LIFR, TNS1, LIMA1, SH3PXD2A, NCKAP1, CTNND1, LRP6, KCNJ16
